Organism: Xenopus tropicalis
Source: Gene Ontology annotations
Aspect: biological process
Evidence codes: IBA biological aspect of ancestor

Genes annotated directly (1):
- m1ap (meiosis 1 associated protein): involved in, IBA

GO term: male meiosis chromosome separation
The process in which paired chromosomes are physically detached from each other during male meiosis.
Identifier: GO:0051308
Synonyms: chromosome separation during male meiosis; male meiosis chromosome resolution
Parent terms: is a male meiosis chromosome segregation; is a meiotic chromosome separation
